pre-B cell allelic exclusion
Homo sapiens, Gene Ontology annotations

Expression of a single heavy chain allele during pre-B cell differentiation.

Identifier: GO:0002331
Synonyms: pre-B lymphocyte allelic exclusion
Parent terms: is a regulation of gene expression; part of pre-B cell differentiation
Aspect: biological process
Evidence codes: IEA electronic annotation; ISS sequence or structural similarity

Genes annotated directly (4):
- IGHM (immunoglobulin heavy constant mu): involved in, ISS
- RAG2 (recombination activating 2): involved in, ISS; IEA
- ATM (ATM serine/threonine kinase): involved in, ISS; IEA
- RAG1 (recombination activating 1): involved in, ISS; IEA
